# endoplasmic reticulum localization

Organism: Mus musculus
Source: Gene Ontology annotations
Aspect: biological process
Evidence codes: IMP mutant phenotype

Any process in which endoplasmic reticulum is transported to, and/or maintained in, a specific location within the cell.

Genes annotated directly (3):
- Myo5a (myosin VA): acts upstream of or within, IMP PMID:10749990; IMP PMID:8899740
- Tle6 (transducin-like enhancer of split 6): involved in, IMP PMID:28992324
- Zbed3 (zinc finger, BED type containing 3): involved in, IMP PMID:28992324

Further genes annotated to more specific terms (1):
Polr2m

Identifier: GO:0051643
Synonyms: endoplasmic reticulum localisation; ER localization; establishment and maintenance of ER localization
Parent terms: is a organelle localization; part of endoplasmic reticulum organization
Child terms with annotated genes: maintenance of ER location (1); establishment of ER localization (1)
